# GRK7 (G protein-coupled receptor kinase 7)

Organism: Homo sapiens
Source: KEA3, STRING library
Content: functional partners from STRING

Associated proteins (524):
TULP1, MAT2B, RAX2, PDC, NPY2R, MYL1, CRLF1, MAOB, HTR2B, FZD2, NPR1, NCK1, CHP1, SLC24A1, GNAI2, USP32, CCRL2, CCR4, GUCA1B, SSTR1, RGR, MYL12A, CACNA1F, PBK, MERTK,
RGS7, GPR45, GIT1, DRD1, CX3CR1, CDC42, TRIML1, ACKR5, IFT88, GPR31, GPR61, CTU2, TESK2, EFCAB7, GNB2, NPBWR1, RPGRIP1, ARL3, DHH, MTNR1A, PTGER1, EDNRB, GRK1, OPN5, GPR176,
HASPIN, SLC25A18, PLIN2, TPRN, GRK2, CEP290, ROM1, CCR2, CALM2, RHO, PPFIA1, ARF4, TAAR5, NEFL, ADGRV1, TRHR, AKT3, TBK1, EFCAB11, MYL5, HCAR2, FPR2, CNOT4, GPR27, RDH5,
NPY4R, CCR9, RCVRN, FFAR4, VSX2, GPR25, ADRB3, CABP4, NTSR2, GPR26, PLD2, GNAT1, IL4I1, RPE65, PRPH2, ACKR4, ASPN, MAS1, GUCA1A, UNC119B, KDM1A, NPFFR2, ADRA1D, GNAI1, ADCY9,
ADAM29, TESC, XCR1, EFCAB3, SAG, DRD2, MYL2, TAAR1, LRAT, HRK, A1BG-AS1, VSNL1, CNR1, CIB4, AGTR2, CXCR6, OPRD1, OAZ3, ADRA2C, RGS9, HTR7, PTGER3, GNG11, ACKR2, HTR1B,
STX3, RGS9BP, AIPL1, HPCA, CABP2, SSTR3, CCR10, OXTR, CCKBR, PPP3R1, CLXN, SCGN, GPR6, CHUK, GUCY2C, WDR1, INPP5E, GNG3, CNGB1, GNG10, PDE6D, OCM2, CALM3, GHSR, CRX,
GJA10, ARR3, LSP1, CCR1, OPN1LW, CCR7, HCAR3, SPATA21, GPR148, MYL3, CXCR3, GNB4, ADRB1, CNGA1, RGS19, GNG8, CXCR2, ARHGEF7, DRC8, GPR179, BEST1, HPCAL4, GALR1, PGAM2, GPR83,
RDH8, CALN1, RXFP4, NMUR1, CRYGD, MC4R, LIM2, SOX8, ARHGDIA, LPAR1, ADORA3, RRH, OR5K3, SRC, CABP5, AKT2, OR5K4, CRYBB1, KISS1R, TNNC2, GNB1, GPR173, HTR1A, LPAR3, GPR63,
GPR87, PTGDR, AIF1L, ARL2, SSTR2, GUCY2D, FBRSL1, TESK1, GNG13, CCR5, MGAT4C, KCNJ3, VAMP1, OCM, GNRHR, NMT1, TBXA2R, PGAM1, IKBKB, GNGT1, DACT3, PDE6H, SRGAP3, MYL6, SLC52A3,
UTS2R, HTR2A, IGF1R, GPR33, GNA11, GUF1, HPCAL1, OPN4, IKZF1, ADORA1, CRYGS, HCRTR1, ADORA2B, TULP2, OPRL1, SOD1, CCT6B, SSTR4, PDE8B, RPGR, TAAR6, PALM, FPR1, GNGT2, MCHR2,
CABP1, OR1L8, PDE6A, PXN, GNB3, GPR78, RAPGEF4, PTGIR, GPR139, TAAR9, RD3, HTR6, PROKR2, ANKRD60, BROX, HCRTR2, OTOF, IKBKE, ATF2, PLEK, GUCA1C, KDM1B, GUCY2F, RS1, LAMC3,
NTSR1, RHBDL3, AVPR2, IMPG1, GALR3, TAAR2, BDKRB1, RIPK4, MYL12B, CALML3, RDH11, CNTF, MAOA, KCND2, UNC80, RCE1, NPR2, FPR3, GNG2, AANAT, MYO7A, GPR39, VAX2, RGS11, PRLHR,
GNAI3, CXCR5, GPR161, CRYBB2, RAX, FOLR3, ADRA2B, PLD1, CETN3, AOC2, LTB4R, GNAT3, GPX1, MYL4, NPSR1, SOX9, ADCY3, NPFFR1, CNR2, CFAP299, PROKR1, HTR4, GPR88, GPR101, ADRA1A,
MC5R, EFCAB9, PVALB, GNG7, GALR2, EHBP1, MYL9, MC2R, RAB28, PTGER2, RDH12, HTR1D, GRK3, GPR119, GPR22, LMOD1, GNG5, RAB8A, NCS1, SDR9C7, FOLR2, CNGA3, GNB5, KCNRG, CA2,
DYSF, GRPR, ARRB2, RBP3, CXCR4, GPR12, HRH4, SHH, ARHGEF6, MTNR1B, ABI1, CXCR1, CNGB3, BRS3, TAAR8, CALML5, ARRB1, MYL7, CCR8, SLC24A2, DRD3, GPR19, ACKR3, RGS12, EEF2,
GPR65, CCR3, AVPR1B, HTR1E, CALML6, NR2C1, CCKAR, CIB1, KY, NMBR, HTR1F, PGAM4, HRH2, ADORA2A, LTB4R2, IMPG2, NRL, MYL11, GPR84, GPR85, HTR2C, ZSWIM2, OPRK1, SDF4, CALB2,
ABCA4, RPS6, KCNIP3, NMUR2, BAALC, CIB3, PTGFR, RLBP1, CD40LG, ALDH7A1, OXER1, GNA15, CLN8, PDE6G, GUCA2A, PDE4B, CCR6, OPN3, CHP2, PRCD, DRD4, POU4F2, EFCAB13, GJA9, GNG4,
WFS1, MC3R, ADRA1B, CETN2, GNG12, WHRN, TGFB1I1, NCALD, APLNR, PDE6C, KCNIP1, NCK2, RNASEL, EFCAB6, PDE6B, GPRC5C, UNC119, GNAO1, USH1G, AGTR1, EDNRA, ADRA2A, OPRM1, TMIE, IQCB1,
AVPR1A, CIB2, KCNIP2, GPR62, LPAR2, CALB1, GPR50, CCIN, ASAP1, RCC1L, KCNIP4, GPR21, GNAT2, RAB13, GPR151, ZFAND2B, GTPBP4, NR2E3, NPHP4, LRRK1, LRRK2, KCND3, HTR5A, GPR3, GPR135,
GPR142, CABP7, MYL10, ADRB2, GPR37L1, HRH3, SPHK1, NPY5R, GPR150, PAX6, PALM3, CBY3, CMKLR2, CALM1, AKT1, NPBWR2, GPR37, SPHK2, CETN1, GIT2, ICMT, AIF1, CALML4, HCAR1, MYL6B,
DRD5, MLNR, MCHR1, IHH, OTOS, SSTR5, FOLR1, PPP3R2, PDE7B, PTGER4, RNF111, TBX18, PDE8A, CMKLR1, NPY1R, CRB1, MC1R, OPN1SW, USH1C, RXFP3, TNNC1, USH2A, ALB, GPR52
